L-histidine transmembrane transporter activity
Xenopus tropicalis, Gene Ontology annotations

Enables the transfer of L-histidine from one side of a membrane to the other. L-histidine is 2-amino-3-(1H-imidazol-4-yl)propanoic acid.

Identifier: GO:0005290
Parent terms: is a aromatic amino acid transmembrane transporter activity; is a basic amino acid transmembrane transporter activity; is a L-amino acid transmembrane transporter activity; is a azole transmembrane transporter activity
Aspect: molecular function
Evidence codes: IBA biological aspect of ancestor; IEA electronic annotation

Genes annotated directly (2):
- slc15a4 (solute carrier family 15 member 4): enables, IEA
- slc38a3 (solute carrier family 38 member 3): enables, IBA
